Transcription factor: Shox2 (SHOX homeobox 2)
Organism: Mus musculus
Source: TFLink, small- and large-scale evidence (part 1 of 3)

Targets (10856):
Triobp, Snx12, Ring1, Myo5a, Coro2b, Dynlt4, Eef1akmt4, Fam219a, Hinfp, Mob3b, Spast, Npl, Rassf1, Pir, Rpl36a, Zfp113, Arhgef1, Ptpre, Epn2, Atp6v0c, Kctd9, Etnk1, Ttc39a, Mipep, Rrp15,
Scrib, Ubr3, Ebp, Rab3c, Ctdspl2, Gng12, Aipl1, Igf1, Cenpu, Mcm10, Tapbp, Spred2, Tmem220, Trip6, Tmsb4x, Cox4i1, Itpkc, 4930519P11Rik, Kirrel3, Plin3, Dop1a, Ppm1a, Sapcd2, Flnb, Tnfaip8,
Zdhhc3, Rbx1, Rusc1, Ndufa13, Arhgef17, Hps1, Rbm6, Zbtb43, Tbc1d22b, Tdrp, Rnasek, Cog4, Pnpla7, Igf2, Ston2, Tmem143, Lnx2, Gab1, Clybl, Brox, Ldhb, Mynn, Peg3, Eif4e3, Cmip,
D430019H16Rik, Slit2, 2610008E11Rik, Mfn1, Thyn1, Ftsj3, Prkar2b, Slu7, Rfk, Gtf3c3, Zmym2, Clip2, Eef1g, Dgkd, Mtr, Sir2l1, Pjvk, Macroh2a1, Eif4e2, Exd1, Svep1, Esrrb, Rdh5, Col4a5, Hibadh,
St6galnac4, Clec16a, Pik3ip1, Rnf19b, Rictor, Pop7, Neu1, Mak16, Cnot4, Ak3, Mc4r, Stn1, Slc37a3, Jcad, Dctpp1, Srd5a1, Rrp1, Cryl1, Gpc3, Rhd, Macrod2, Tfb1m, Hsp90b1, Med16, Slc25a33,
Trappc6b, Tmem69, Gemin7, Actn1, Evc2, Slc26a2, Hes6, Pld6, Gin1, Mrpl50, Ifitm7, Brinp2, Ddx49, Phrf1, Flii, Fam229b, Zbtb24, Smap1, Dmac2, Hsd17b7, Eepd1, D630045J12Rik, Uqcc3, Grik2, Acbd4,
Gm20390, BC049762, Foxj2, Zfp746, Spryd4, Dipk1a, Hnrnpul2, Hacd3, Calm2, Oser1, Bbof1, BC025920, Adgre5, Cep20, Mtx1, Itgb8, Uba6, Eif5a2, Utp25, Gatm, Cand1, Itpripl2, Rxra, Slc12a6, Nup188,
Pcdh9, Chrac1, Mob3c, Rufy1, Kcna7, Bcl9, Cish, Tmem205, Zscan25, Hsp90aa1, Prpf31, Tmem218, Sf3a3, Sft2d1, Uba2, Ctso, Hnrnpll, Bfsp1, Rnf5, Rad54l, Camk2d, Mmgt2, Arpc5, Ephb2, Fbln1,
Eef1akmt2, Fastkd2, Spidr, Sh3rf1, Ccdc192, Plpbp, Ssr4, Nt5dc3, Dnajc7, Dnaaf1, B2m, Ciz1, Blm, Tspoap1, Zfp960, Ccdc137, Cacul1, Atp6v1b2, Pafah1b1, Cep295, Tsga10, Chn2, Orc2, Zbtb18, Adra1d,
Ppif, Usp10, Pogz, Dazap2, Arpin, Cwc25, Ubl4a, Rab1b, Slc45a4, Aebp2, Lap3, Klhl24, Rpf2, Tfdp1, Ralgapb, Dnaaf10, Sidt2, Siae, Zfand6, Adpgk, Cyp2w1, Pdia6, 3110070M22Rik, Apba1, Rab11fip3,
Abhd16a, Coq4, Dnttip1, Fam184b, Cby1, Btbd6, Smg5, Nucb2, Pnpt1, Fastkd5, Chd4, Gng2, Nedd9, 4933427D14Rik, Cfl1, Mmp17, Ptrhd1, Zfp369, Stim1, Lamtor1, Sdhd, 2810408A11Rik, Ubr1, Cdk11b, Acad12,
Vdac2, Lsg1, Gna13, Pcbp1, Atg12, Ap4s1, Ddr1, Colec10, Tbc1d25, Pnma8a, Vps8, Zscan21, Tnfsf9, Ctdspl, Ptma, Meiob, Tmem120b, Atad2, Plk1, Mapk14, Eeig1, Dock9, Ajm1, Snx30, Tsr2,
Chek1, Adam10, Lztfl1, A830005F24Rik, Pdcd2, Disp1, Fxyd6, Slc49a3, Birc2, Slc25a30, Acd, Kcnmb2, Gask1a, Rrh, Lysmd1, Gsto1, Vmac, Ctif, Ank2, Fhod1, Mrgbp, Irak3, Slc10a3, Ppp2r1b, Slc25a13,
Lrrc75a, Mpp2, Rrp36, Rbm33, Elof1, Sf3a1, Sh3bp5l, Etfbkmt, Zfp174, Smurf2, Zfp334, Fabp5, Pfdn6, Ddx20, Dis3l2, Taok1, Jmjd7, Ttc23, Map3k14, Zfp655, Fbxl8, Bag3, Vps51, Spmap2l, C2cd2,
Lrch3, Rad23b, Ttk, Mrps24, Katna1, Pgm2, Tmem198, Ddx19b, Per3, Dusp11, Rad1, Echdc3, Gtse1, Tspan12, Rnf40, Rps13, Gm10941, Tppp3, Abca12, Smad7, Odad1, Ghdc, Plcb4, Mc5r, Anapc15,
Dse, Fam107b, Atg16l1, Ebag9, Uhrf2, Mre11a, Celf5, Stk10, Cuta, Lrp6, Proser1, Kdm7a, Rwdd3, 2010315B03Rik, Gale, Dact3, Fryl, Psmd12, Kcna6, Arsk, Kctd15, Emc3, Cers5, Mme, Tmem154,
Cgas, Bap1, Rfx2, Map3k3, Adprh, Mybbp1a, Stpg2, Cipc, Ppm1d, Ttc32, Slc25a10, Plekho2, Zfp850, Chrdl2, Acbd6, Aup1, Snrpe, Tmem39b, Mtfr2, Eml5, Tubb5, Rcc2, Arel1, Ptpn23, Vma21,
Cep95, Frem1, Dbnl, Myl6, Lrp8, Qrich1, Rbm25, Tti2, Cnot1, Adora2b, Jak2, Zfp768, Naa20, Camkmt, Hemk1, Sh3glb2, Napepld, Pet100, Sike1, Zfp219, Gcnt2, Rassf3, Lyrm7, Sh3bp4, Ndufa10,
Zfp454, Map3k15, Utp14a, Grsf1, Rhcg, Glt8d1, Zfp553, Armc10, Ostf1, Opcml, Opn1sw, Prdx5, Ubxn4, Plekhg5, Cul9, Gulp1, Tm4sf5, Galnt4, Tbx2, Utp14b, Fosb, Mageb3, Mtch2, Tfrc, Ets1,
Pnrc2, Tmem176a, Lum, Fam90a1b, Ints6l, Adam11, Mdk, Rps26, Slc11a1, Nphp3, Nup42, Szt2, Cdt1, Selenos, Asphd1, Stradb, Pcdh1, Dhx30, Pter, Bzw1, Hoxa10, Schip1, Metrn, Nmnat1, Cenpn,
Aph1c, Zfp952, Trpm1, Spice1, Sidt1, Cdca5, Tln1, Zfp764l1, H2ac13, Ccdc34, Pnisr, Fahd1, Dhrs9, Ampd2, Thoc7, Rps11, Morn4, Chaf1b, Slc10a7, Aox3, Cfap210, Rbbp9, Sar1b, Nars2, Enpp5,
Syp, Tcf25, Gm20708, Dnai1, Chchd2l2, Morn1, Vps4b, Rad52, Htr1b, Pabpc1, Wfdc3, Fkbpl, Ginm1, Uqcc4, Cfap410, Pole4, Pole3, Trappc9, Zfp784, Palb2, Vwc2, Tango2, Card19, Ckap4, Gatd3a,
Hsd17b12, Unc45a, Rdh11, Afg2a, Suco, Grk5, Ccdc107, Med13, Clint1, 9430015G10Rik, Zfp580, Cfap251, Ap3m2, Eid2, Gm21738, 3110001I22Rik, Trib1, Fem1b, Polr1d, Cacnb3, Desi1, Abca9, Pfn1, Scaf1, Tdp1,
Fam110b, Adam5, Tcerg1, Slc12a7, Cntrl, Capn15, Amn1, Wdr35, Hs2st1, Myo1d, Ttc13, Tbcc, Prkaa2, Ptrh2, Rhot2, Acadsb, Tfcp2, Polr3h, Anapc13, Baz1a, Micu2, Pdk2, Tmem64, Atp4a, Glra3,
Gm5464, Ltbr, Coq7, Foxo3, Tirap, Snrnp35, Taf8, Osgep, Ccl27a, Pum1, Map1b, Rbms3, Chtop, Sgce, Cdc37l1, Boc, Dpysl3, Ezh1, Slpi, Tmem186, Crtac1, Trim34a, Nexn, Get3, Pbld2,
Rlim, Igfbp3, Slc35a2, Slc12a9, Rexo4, Txnl4a, Fignl1, Arhgef2, Mertk, Pccb, Trim46, Wdr26, Ndufb10, Marchf5, Npat, Arhgap42, Gmppa, 9030612E09Rik, Psmd11, Usf3, Akap10, Rpl21, Mrm1, Hnrnpd, Atp6v0e,
Sec11a, Lrpprc, Uros, Fut4, Sec24d, Psip1, Lyrm2, Fbxw10, P3h2, Pdcd5, Tpbg, Smg7, Ipp, Ing2, Gdi1, Kifc5b, Oma1, Epg5, Ccnb2, S1pr3, Nsun6, Grk3, H2ac18, Pla2g4a, Herc2,
Derpc, Dhtkd1, Tomm20, Senp3, Cfap20, Dlg1, Ro60, Epb41l1, Mettl18, Rab1a, Gmeb2, Stx12, Tpd52l1, Bmpr2, Gm9776, Ephb6, Lmnb2, Cry1, 6330409D20Rik, Plekhg3, Nsrp1, Tmem108, Mrpl10, Topbp1, Pdcd2l,
Wdr89, Nav2, Spg21, Brpf1, Mroh7, Fam78b, Hbq1b, Abca2, Coa4, Snd1, Map2k1, Cbfa2t3, Kbtbd8, Trim17, Zfp456, Gadd45a, Uqcrq, Selenow, Nfxl1, Itprid1, Mtln, Nup155, Ptgfrn, Hexim1, Abhd14a,
Nsf, Mrps11, Kdm2b, Ctcf, Ciapin1, Tradd, Rbfox2, Orc4, Mrps27, Slc49a4, Hip1, Serinc4, Erlin1, Nelfa, Ptpra, Epb41l4a, Gm11175, Tmem8b, Tom1l2, Tcim, Elmod2, Map2k4, Abcc4, Stx1a, Rnaseh2c,
Elfn1, Cycs, Hnrnph2, Pxk, Ngrn, Abhd17c, B4galt4, Xpr1, Yipf3, Dnah6, Ap2a1, Dtx3, Mocs2, Ppig, Mcts2, Serinc2, Cript, Mtrf1, Mgat5b, Ccdc32, Hcfc1r1, Trappc3l, Bcam, Hagh, Rsbn1l,
Nadsyn1, Otub2, Zscan22, Zpr1, Prr13, Igf2bp1, Rnf144b, Kit, Pla2g12a, Kif20b, Fam222a, Clip1, Marchf8, Zfp39, Wdr6, Trappc6a, Mapk1ip1l, Fancd2, Hspa9, Ypel1, Higd1a, Timcc, Fbxo32, Snf8, Slc2a3,
Trappc2l, Eif4a2, Dnajb4, Entr1, Limd1, Pgam1, Ccdc102a, Arrdc1, Gm44503, Swsap1, Synpo2, Wipf2, Slc44a1, Fli1, Pxylp1, Slc66a1, Zfp160, Npr2, Slc35a4, Skil, Prr5l, Washc5, Ep400, Hnrnpdl, Ube2w,
Ercc6, Vps28, Cdk16, Tas1r1, Zswim2, Zfhx2, Rasal2, Lrrc9, Tmem203, Cnpy2, Irf6, Sec61b, Rassf9, Med20, Capn5, Gstcd, Hoxa6, Rer1, Tbck, L3mbtl1, C8g, Vsir, Snx27, Mat2b, Anapc11,
Slc9a5, Tbx3, Pakap, Grin3a, Cmtr1, Map7d1, Clip3, Alg10, Gp1bb, Zfp976, Scn3b, Ntmt1, P4ha1, Pkd2l2, Dpp8, Tut7, Psma2, Lztr1, Slc27a3, Seh1l, Tnrc6b, Pik3cd, Nudt14, Mtbp, Capn12,
Med17, Wdpcp, Mrpl11, Gpr19, Il1rl2, Pbk, Xntrpc, Zfyve27, Clptm1l, Lrrc3c, Dync2i1, Pagr1b, Isl1, Inka1, Gm9949, Cenpw, Taok3, Stum, Clptm1, Ern1, Poglut2, Gabpa, Hspd1, Tbc1d23, Plec,
Ankrd13c, Mdh1b, Akap13, Pcp4, Myom2, Timm50, Eml2, Capn6, Arid4b, Rsrc1, Zfp691, Bnc2, Mterf2, Cracd, Cd40, Tlcd5, Fabp3, Tollip, Adgra2, Ajuba, Sgk3, Fam227b, Ndufb6, Cxxc4, Zfp518b,
Akt1s1, Brd9, Nvl, Il11ra1, Kank1, Il20rb, Ccdc51, Gm6034, Crebrf, Slc29a3, Klhl7, Surf2, Cdadc1, Gtf2h4, Rgs22, Ctsh, Sos1, Gm27029, Etfa, Atp5me, Tbpl1, Prkaca, Fam114a1, Izumo4, Ubiad1,
Tmem132c, Qki, Ap3m1, Pomgnt1, Ptpru, Pfkfb4, Lgalsl, Pear1, Plscr1, Zfp523, Ermp1, Fbxl16, Fmo1, Pgs1, Ccdc138, Nyap1, Edaradd, Acads, Mfsd2a, Eea1, Phf7, Fimp1, Tomm5, Nfkb1, Uqcrfs1,
Mul1, Apbb2, Ncam2, Wdr41, Zfand1, Zkscan3, Clcn6, Phf14, Foxn2, Ext1, Mtco1, Gramd1a, Vmn1r211, Foxj3, Exo5, Rbm27, Sgo2b, Ccdc160, Zfp874b, Ccdc83, Pclo, Cyb5b, Casp2, Rnf34, Serinc3,
Adamtsl2, Etv6, Bdnf, Plekha6, Btbd3, Zng1, Eid1, Creb3l4, St3gal2, Itfg1, Mif, Rpap2, Zfp292, Atp5mf, Nck2, 6030498E09Rik, Stx6, Fads1, Il13ra2, Rsl24d1, Arpc2, Sh3gl2, Gm37988, Dstyk, Zbtb14,
Dolk, Noct, Ptpn1, Jmjd8, Igsf8, Med19, Shisa4, Cbs, Acaa2, H1f4, Srebf1, Pikfyve, Mtf2, Zdhhc7, Mcoln1, Cd2bp2, Svop, Zfp120, P4ha2, Exoc5, Areg, Fech, Stk11ip, Adamts3, Rpl24,
Kcnk1, Clcn7, Mpv17, Fam72a, Sdr39u1, Slc66a3, Mrpl15, Fzr1, Sumo3, Bola2, Masp1, Zfp106, Arf5, Slc33a2, Abl2, Dvl2, Slc45a1, Rpp21, Ppp1r15a, Zfp109, Akna, 1810010H24Rik, Klhdc8a, Baiap2, Nos1,
Fbxl4, Nopchap1, Olfml3, Cspg4, Dnajc24, Dgcr8, Fbxo48, Lman2l, Zswim1, Psmc5, Nr2f6, Copz1, 2310033P09Rik, Dguok, Igf2r, Ndufs7, Cdc23, Syt14, Snhg11, Fbll1, Chchd5, Cyb5d1, Pak1ip1, Napg, Ggcx,
Cenpx, Zhx1, Snx24, Tmem161a, Ing5, Cdkn1a, Atp6v1a, Ctsb, Fitm2, Yap1, Tm4sf1, Nr1d2, Ints1, C1qbp, Urm1, R3hdm2, A930002H24Rik, Mllt1, Fbxo47, Sncaip, Zfp827, Trak1, Polr2m, Mplkip, Wwp1,
Phf5a, Abcg4, Cd177, Dhx9, Arhgap19, Rnf141, Csde1, Bclaf3, Dalrd3, Bckdk, Tma7, Ldlr, Naa50, Ap5z1, Tdrkh, Nmd3, Fnip2, Hmmr, Ap2m1, Bmal1, Wdr70, Dpp6, Efcab7, Crem, Rnmt,
C1qtnf1, Tnik, Pacs1, Usp35, Sars2, Wipf1, Nlgn3, C1galt1c1, Slc4a3, Rps19, Coro7, Zfand4, Myog, Kiz, Dsp, Slc35g2, Sema4b, Hsp90ab1, Faim, Pdlim7, Msto1, Lrig1, Hnrnpa3, B4galt7, Ccnj,
Zfp449, Cntn5, Ptprr, Rbm22, Ggct, Nlrx1, Tmeff1, Dcst1, Ddx18, Ywhah, Cog7, Dusp14, Maf, Cdipt, Pate2, Rragd, Son, Kpnb1, Mon2, Cyb561d2, Grm8, Atp6v1g1, Rex1bd, Lrriq1, Mok,
Atp7a, Endog, Siah1b, Rassf2, Paqr3, Cdh20, Zdhhc6, Mrps18c, Safb, Hpgd, Abcb8, Shcbp1, Igf1r, Pawr, Fam131a, Cad, Prdm1, St8sia6, Rnf187, Pcyt2, Nbea, Impdh1, Col6a2, Top2b, Krt75,
Sh3kbp1, Ikzf4, Trpm4, Cdc14a, Clstn1, Nagpa, Plppr3, Ctsc, Gtpbp4, Nxn, Commd1, Cryzl2, Amot, Cyb5d2, 2310034G01Rik, Klhdc3, Zfp444, Sgta, Cdca3, Kif26a, Slc66a2, Obi1, Pif1, Cep162, 9130213A22Rik,
Prss36, Ube2a, Ccdc77, Cfap119, Rogdi, Meiosin, Ap4b1, Arid5a, Filip1, Cct5, Clec12a, Bach1, Sp2, Gcc1, Rufy4, Ugp2, Zfp865, Itpk1, Cnpy3, Slc75a1, Usp6nl, Pank3, Rb1cc1, Irf2bp1, Plekha4,
Tesk2, Cdkn2d, Pdlim5, Snrpc, Rhpn2, Zfyve19, Mast4, Mafk, Mfsd8, Dus4l, Pinlyp, Rnf145, Mrps5, Glb1l, Spsb3, Klhl29, Rfc5, Ehmt1, Dkk2, Med28, Hbs1l, Becn1, Snx3, Cops5, Gm29394,
Tmem260, Pcdh10, Gtf2e1, Hacd4, Rmc1, Fam53c, Fuz, Prpf3, Mief2, Ddx56, Furin, Ccdc28a, Itprid2, Samtor, Sptan1, Mrps17, Lrig2, Poglut3, Ppm1j, Cdc42bpa, Sqstm1, Wdr95, Gpat3, Dpp7, Abhd4,
Eif3m, Aatf, Kdelr3, Scrn3, Cnst, Lzts2, Tsen34, Glmn, Ankrd50, Tex2, Rpl37a, Gm49486, Tox3, Dusp5, Ggnbp1, Tomm6, Cfap57, Ap1ar, Zc3h12a, Pepf, Taf13, Rreb1, Nemp2, Prorp, D930020B18Rik,
Pramel12, Clk4, Ccdc124, Eif2d, Grpr, Ercc4, Ppp2r5e, Wdr43, Zfp811, Lingo2, Rdh13, Rpl23, Cwf19l2, Arl1, Cul2, Tnks, Adh5, Slc24a2, Ino80e, Zbtb41, Agpat5, Hyls1, Pcif1, Nicol1, Pja1,
Def8, Dag1, Scube3, Csnk1a1, Cmtm6, Anapc1, Sp1, Zfp560, Map3k12, Lrrc63, Nacad, Mturn, Arhgap26, Josd2, P3h4, Uba3, Pip5k1c, Pxmp4, Plagl1, Myorg, Mms19, Zbed4, Taf6, Synm, Wdr53,
Gask1b, Cnnm3, Or8b47, Chd1, Purg, Dact2, Tgfbr3, Msantd2, Cbr1, Usf2, Ccna2, Prep, Fam117b, Wnk4, Zfp202, Chic2, Jade1, Med4, Pex11g, St8sia4, Trmt6, Tax1bp3, Erfe, Nipsnap1, Ppp1r2,
Adamts5, Shisa5, Timm10b, Tmem209, Zik1, Lrr1, Cyp39a1, Rps25, Pabpn1, Zfp748, Mkln1, Alas1, Rae1, 9330159F19Rik, Slc16a9, Tuba1a, 9430069I07Rik, Alpl, Plekhg4, Vstm4, Dyrk1a, Cep350, L3mbtl2, Bcs1l, Mllt10,
Lypla2, Hjurp, Elp4, Zfp346, Dctn6, Gm26965, Phb2, Six5, Otud7b, Ykt6, Bola3, Rpa3, Tmcc2, Dido1, Dedd, Asah1, Leng8, Prickle4, Elavl4, Apip, Nup37, Ppp4r4, Sdk1, Rfx5, Eif1ad,
Cdc42bpg, Fbxo42, Dnajc5b, Fdft1, Btg3, Atpaf2, Zbtb9, Trmt1l, Dpy19l3, Cyren, Crls1, C2, Vamp4, Srpra, Tnnt1, Kdm5c, Il6ra, Eya1, Zfp81, Mafa, Gins1, Gon4l, Kat7, Frs3, Pnpla6,
Praf2, Suz12, 1500011B03Rik, Git2, Erbb2, Rps9, Saysd1, Tmem45a, Il20ra, Nppc, Ush1g, Gpr156, Cstf2t, Sugp2, Lman2, Rassf7, Brd1, Mnat1, Nsun5, Hif1a, Kdm1b, Pip5kl1, Smim19, Zfp575, Deptor,
Shpk, Apba3, Ano8, Gdpd5, Nudt18, Tbc1d1, Cops9, Gm42878, Cox6a1, Suv39h2, Lpcat3, Acaca, Map3k11, Drosha, Rpl7a, Brd2, Idh3a, Nek3, Pltp, Xrcc2, Ubqln4, Vbp1, Ubap2, Jag1, Rab42,
Adamts15, Cdkl5, Nol9, Capn1, Nr4a1, Ccdc112, Hspa1b, Palmd, Coq9, Hmcn1, Tle4, Atf1, Raly, Rbm12b2, Mcrip2, Mark1, Sema6d, Bag5, Ankra2, Eef1akmt1, B230217C12Rik, Clic1, Sepsecs, Zc3h6, Mtx3,
Arih1, Txnl1, Cluh, Mrpl12, Ncbp2, Gpx4, Adgra1, Nrep, Zbtb16, Map2k2, Akirin1, Lrriq3, Ganab, Hoxd8, Mims1, Spata18, Zfp457, Zfp36, Rhog, Rev1, Slc15a4, Emsy, Smarcal1, Serac1, Fscn1,
Msrb3, Fam120a, Swt1, Airim, Slc16a13, Tmed7, Zfp825, Rap1gap, H2bc3, Cdca7, Rtl9, Etaa1, Wdr90, Epb41l2, Slc18a1, Cebpb, Med11, Sh3bp1, Zfp429, Ddx19a, Glce, Arl16, Mthfs, Srp14, Bud23,
Efcab12, Syvn1, Ubn2, Slc30a7, Glra2, Spata13, Tle1, Krt222, Gm20521, Aip, Rab11fip4, Hkdc1, Cenpl, Mad2l2, 1810062G17Rik, Fam222b, Tab2, Wdr33, Mettl2, Rad51ap2, A430033K04Rik, Lacc1, Ergic2, Pard6b, Esyt1,
Pde4dip, Fmo6, Idh3b, Riok3, Pum2, Slc25a23, Hmgb1, Src, Hdac11, Spmip7, U2af1l4, Gas7, Gpc6, Nsa2, Dip2c, Dnaaf4, Ube2d2a, Zmynd12, Mks1, Enkd1, Eif4e, Sesn1, Lancl1, Rasd1, Vmn1r4,
Rad51ap1, Kcnk15, Mef2d, Gm21985, Bloc1s6, Plch2, Liph, Srrm3, Fam149a, Gm28047, Mfsd12, Zfyve28, Vkorc1, Nes, Ptp4a1, Ctnnbip1, Gm10549, Stk11, Col12a1, Zfp619, Acad11, Vwa5a, Flywch1, Rfc4, Cul3,
1810049J17Rik, Rtn3, Gmfg, Iscu, Rpp25l, B3galt6, Rab4a, Tmem44, Hlf, Chchd4, M6pr, Chd7, Dda1, Phf8, Nop53, Ifrd1, Cldn12, Mrpl14, Btaf1, Scamp3, Acox1, Slc41a3, Pipox, Anapc10, Atp1b1,
Qsox2, Osbpl8, Zbtb12, Tmem177, Nfyc, Oxr1, Aldh1b1, Nup93, Dhx32, Xpnpep1, Rnpc3, Slc9a3, Gaa, Cln8, Ubl3, Esco2, Atf3, Spcs1, Gpr75, Cdk5, Lats1, Klhl11, Col26a1, Mettl24, Ppil1,
C7, Mical1, Yeats2, Phf10, Usp9x, Adgrl3, Gm21981, Creb3l2, Comtd1, Plekhb1, Slc3a2, Hsph1, Apbb1, Pdcd6, Disp2, Marchf4, Aldoc, Chrna7, Thtpa, Pecr, Zfp26, Atxn7l2, Garnl3, Cops4, Anapc2,
Gtpbp8, Sspn, Rnf112, Gm4791, Ensa, Ube2g1, Tert, Tbc1d9, Prdm11, Mapre3, Txlnb, Cyp4f17, Zpbp2, Zfp710, Dcp2, Nol7, Gpx7, Slc37a4, Pde12, Melk, Dnajc30, Pik3r2, Sema4d, Ptk7, Timm22,
B4galt5, Ppdpf, Slc35d1, Mkrn1, Sema4c, Hlx, Kmt2d, Ptpn14, Mtarc2, Nudt21, Tnfaip1, Zfp362, Pola2, Chd1l, Man2a1, Tmem179, Eefsec, Ntaq1, Plppr2, Mindy4, Tmem19, Htra2, Mro, Ift27, Ccdc186,
Ntm, Sfswap, Dydc1, Tmsb15l, Psd2, Cox10, Efnb3, Scgb1c1, Letmd1, Nr1h2, Secisbp2l, Ccdc62, Zc3h11a, Brd8, Rab14, Drap1, Bola1, Sypl1, Ndufaf1, Eif1b, Mrpl37, Fmc1, Fetub, Zmym1, Sec16a,
N4bp2l1, Trpc1, Mfsd1, Thop1, Hs1bp3, Mepce, Stard3, Vash2, Coro1c, Bivm, Ddrgk1, Dnai4, Miip, Ppp1r9b, Selenoi, Slc35e1, Rfng, Stx16, Tmem115, Cntnap5c, Sez6, Rara, Ahsa1, Pfkm, Zfr2,
Fez2, Lats2, Elf3, Saxo2, Gpr137c, Jrk, Mtss1, Grhpr, Aplp1, Mrrf, Rngtt, Pcmtd1, Acvr1b, Mmp9, Coq2, 4933428G20Rik, Zfp184, Dgat2, Cblb, Anks1, Ube2q1, Nacc2, Atp5pf, Mrpl43, Gm20403,
Naa35, Kifbp, Jmjd4, Pcdh18, Btrc, Peli1, Wsb1, Myh9, Edc3, Isg20l2, Cyhr1, Kmt2b, Alpk1, Hoxa5, Tex30, Srprb, Gnaz, Matn2, Mdga1, Wipi1, Rnft2, Ascc1, Egln1, Popdc2, Arb2a,
Trps1, Pdss1, C1qtnf4, St8sia2, Zfp235, Nkd2, Scn1a, Pkp4, Prdm6, Tmtc3, Casd1, Lvrn, Unc13c, Lmbrd1, Id2, Trim26, Pip4p2, Atp6v1g2, Agbl3, Slc35f5, Fhl1, Atp1b2, Atf7, Bet1, Plbd2,
Gm20695, Xpo7, Zkscan17, Xpot, H1f2, Apeh, Mpv17l, Ehmt2, Glb1l2, Hey2, Col27a1, Ist1, Vps37b, Igsf9, Ark2c, Faxc, Lhx3, Pmm2, Arf3, Ormdl3, Recql, Slc25a5, Map9, Gnl2, Ppip5k1,
Ube2z, Ncam1, Faap24, Bcl7b, Bop1, Cebpg, Rapgef3, Kat6a, Cxxc5, Abcc10, Cenpp, Lrrc45, Ints14, Uqcr11, Cdc42se2, Polr1c, Psmb8, Epha1, Adam12, Fgf5, Evc, AW554918, Alyref, Thap2, Prkag1,
Acat2, Cspp1, Elf1, Slc35e3, Brf2, Pwp1, Zfp41, Kera, Kcnq3, Gss, St3gal4, Fbl, Glod4, Shroom3, Exosc10, Limch1, Drc10, Hebp1, Ndufb7, Nrde2, Tm9sf3, Zfp618, Pcid2, Zfp105, Rala,
Tlr2, Prpf6, Tor1aip2, Lrrc8d, Tex15, Adamts1, Zmym5, Ptp4a2, Cdk13, Inpp4b, Bend3, Ssc4d, Hcn4, Cisd1, Ilf2, Wfikkn2, Commd2, Dennd1b, Prox1, Rnf227, Pdgfd, Celf2, Fasn, Utp11, Stoml2,
Rabl3, Iqcj, Cwc22, Cdan1, Tars1, Eml6, Stx8, Gpr85, Greb1l, Akr1b1, Abcf1, Cyb561, Rrp1b, Rarb, Exosc3, Elmo1, Sdc1, Slc35b1, Kcnh2, Ldb1, Phb1, Vipas39, Dolpp1, Kdm1a, Tmco6,
Gpalpp1, Aven, Septin2, Otud1, Ankrd9, Lig4, Alg9, Dtl, Angel1, Myh10, Bcl2l1, St7, H2bc7, Pabir2, Cetn3, Cox17, Rexo2, Hsd17b14, Fstl1, Ambra1, Vpreb1a, Vma22, Amz1, Tex264, Zfyve1,
Enpep, Tmem60, Cep85l, Zbtb7a, Tgfbr2, Adam15, Zfp281, Rab8a, Npr1, Rps8, Gba2, Pdk4, Ell, Lancl2, Ptges3l, Pknox1, Tmem258, Gm6658, Rnf216, Srrm1, Med31, Alkbh1, Ruvbl1, Ppm1b, Gspt1,
Rsu1, Elp2, Cp, Dcaf8, Hdac8, Kansl3, Hcrtr1, Tceal3, Taf11, Camta2, Gm2a, Pemt, Gm5134, Necab2, Ufsp2, D7Ertd443e, Fbxo8, Rps6ka1, Isoc1, Tafa1, Dcaf6, Tyrp1, Pmpcb, P2rx2, Pom121,
Dcun1d2, Tpte, Exph5, St13, BB014433, Atosa, Sil1, Gm43720, Bdh2, Tspan31, Atg10, Atp5pd, Irf2bp2, Zbtb49, Pfkfb3, Mgat1, Thbd, Ttyh2, Gm20661, Piezo1, Whr1, Sel1l, Stub1, Pcsk5, Bsdc1,
Rag2, Thoc3, Macroh2a2, Terb1, Lamp1, Atp11b, Tmem70, Kif7, Taf5l, Cr1l, Ctnna2, Gm20721, Rps7, Ovol2, Agtpbp1, Cbln2, Usp2, Arfgef1, Pik3r3, Wars1, Rpap3, Gja4, Ubqln2, Clk3, Zfp395,
Rwdd4a, Ube2e3, Fance, Rundc1, Sigmar1, Mtrex, Cdkn2aip, Bmf, Cnmd, Ppic, Mosmo, Acsl4, Slc38a6, Maskbp3, Scara5, Gdf1, Kcnh1, Manbal, Ppp1r13b, Rc3h2, 2610021A01Rik, Oxsm, Tmem39a, Polr2a, Enox1,
Hbegf, Fam135b, Unc119, Xpo1, Clgn, Vps9d1, Pcbd2, Hfm1, Serbp1, Ddx28, Dpm3, Oat, Tbc1d7, Tial1, Rtn4r, Rars1, Ppp1r35, Mttp, Auts2, Rars2, Stau2, Psmd13, Polr1a, Ydjc, Gm20441,
Fgf13, Itga6, Pla2g6, Zdhhc24, Ddx51, Sertad1, Mcl1, Magohb, Gpr153, Agk, Eef1b2, Cep44, Chst12, Polr2i, D8Ertd738e, Sall4, Siah1a, Ube2f, Spef1, Nemf, Rnf7, Tceanc2, Gm26938, Il1rap, Edem3,
Sfmbt2, Nfkbiz, Ift46, Vps29, Nup107, Cntfr, Meox2, Rrbp1, Nol6, D330020A13Rik, Zdhhc2, Osgepl1, Caprin2, Ssr1, Ptdss2, Snip1, Tmem86a, Ddb1, Tmbim4, Bmp5, Mims2, Asb6, Lactb, Flna, Rsad1,
Ncdn, Nufip1, Gosr2, Smchd1, Camkk2, Hdac10, Upf3a, Cpap, Taf9, Slc23a4, Emilin1, Slc19a1, Mipol1, Zcchc8, Prpf4, Fbln2, Ube2v1, Ankrd13d, Yrdc, Ccne2, Fstl5, Rab27b, Ripk2, Osbpl5, Arl6ip4,
Zc4h2, 6430550D23Rik, Zfp229, Ddx55, Vps45, Kank3, Brip1, Rnf25, Evl, Ndufs5, Cers6, Brms1, Tbc1d17, Arl14ep, Eif2a, Zw10, Gabarapl2, Acer2, Stk3, Ndufa9, Pdia3, Fam98b, Tsc22d3, Dok1, Zfyve16,
Tnfsfm13, Zc3h14, Sppl2a, Etl4, Tsc1, Efr3a, Abhd13, Polb, Gps1, Ppp1r7, Uchl5, Pbx3, Smu1, Ppil4, Hmgn3, Hras, Ythdf2, Nme4, Selenom, Ap3s2, Ikbkb, Spata24, Tenm3, Celsr1, Shox2,
Septin7, Rab3d, Nup58, Elp5, Dclk1, B9d2, Lsr, Tubb2a, Tubb4b, Polr2k, Tprg1l, Ift70b, Fmn2, Urgcp, Qdpr, Anxa7, Irx5, Zfp68, Ube2m, Myo9b, Slc4a4, Stbd1, Hells, Slc39a6, Stk25,
Ssbp2, Npy1r, Pitx3, Lhfpl7, Klhl2, Brd4, Hacl1, Armc2, H13, Coa6, Vcf2, Bptf, Ckap5, Eef2k, Smad5, Iqcg, Rapgefl1, Dnase2a, Vdac1, Vgll3, Gcn1, Pigq, Ech1, Pdhx, Sp3,
Utp20, Zfp54, Mlxip, Rps21, Sprtn, Cttnbp2, 4930550C14Rik, Actr1a, Prrc2c, Rtl6, Dpm1, Ndufa7, Atat1, Letm1, Lipe, Slc6a6, Zfp354b, Helb, Angptl4, Prkcsh, Thap11, Tbc1d19, Stk35, Rwdd2b, Twist1,
Sik1, Sec14l1, Ash2l, Nfkbil1, Ptges3, Reep3, Ccdc117, Pik3r4, Spmip8, Rab11a, Sart3, Poglut1, Dusp6, Hspb8, Uqcc5, Lmtk2, Npff, Pno1, Avl9, Cdh6, Ube2t, Zmat5, 2310009B15Rik, Ogdhl, Sat1,
Hnrnpc, Plcl2, Vta1, Nanp, Zbtb25, Negr1, Naxd, Helz, Ropn1l, Wdr47, Pla2g7, Nipsnap2, Arl15, Fgf15, Dvl3, Saraf, Sec23b, Smarcb1, Nrsn1, Psmc3, Tpmt, Htra1, Pcbp4, Smad4, Birc6,
Yipf5, Jpt2, Ost4, Klhl35, Gpr37, Rtcb, Pik3r1, Dnaaf19, Zrsr2-ps1, Cap1, Senp6, Tcof1, Itm2b, Ccdc163, Qars1, Rnf43, Slx4ip, Crcp, Slc39a8, Scfd1, Acot1, Rest, Cdca2, L3hypdh, Cox20,
Scg3, Pwp2, Mbd5, Ncaph2, Vav2, Podxl2, Psd3, Smc4, Eno1, Ino80d, Ube2n, Ddx11, Ccdc59, Nsl1, Gpr135, Prrx1, Lratd2, Npc2, Optc, Frmpd1, Spaca9, Art3, Cpxm1, Otulinl, Fbxo22,
Slc27a4, Ppip5k2, Paqr6, Phospho2, Rpp30, Tmem47, Nhp2, Sema4g, Rab29, Rufy3, Tom1, Rab2a, Rbm47, Pald1, Eif4ebp2, Cyb5r3, Nisch, Khdc4, Stxbp4, Shf, Rsph3b, Cfap97d1, Bbs10, Luc7l3, Mon1a,
Stard7, Akap8, Glt6d2, Vldlr, Bcan, Traf7, Bbox1, Pgm5, Wdr81, Pfdn1, Prkcb, Ankrd6, Pym1, Ankle2, Gatad2b, Prokr2, Otud4, Mrps23, Retsat, Ess2, Ash1l, Slc35d2, Rnf146, Ttc7, Ccdc17,
Zfp408, Ppara, Pomgnt2, Zcchc24, Luzp1, St3gal3, Ggps1, Ints7, Prr14, Mettl21a, Aurkb, Nop10, Fxn, Gpr155, Telo2, Fgf14, Lyset, Nfkbie, Pip4k2b, Mtco2, Galc, Slc9a8, Eri3, Cse1l, Lekr1,
Tdrd7, Mamstr, Lmo3, Samd4, Cops7b, Zfp786, Uba52, Slc26a11, Slc2a8, Nsd2, Dapk1, Xab2, Cc2d1a, Abcg2, Fbxw7, Ece2, Mindy1, Srpk1, Tsr3, Srsf2, Eef1a1, Tmpo, Gm12728, Trmt2a, Chuk,
Plpp1, Mrps16, Xkr6, Gne, Gimap6, Sf3b1, Fap, Klf16, Srl, Mid1ip1, Zfp251, Islr, Dennd10, Cadm3, Pkia, Zfp945, Stxbp5l, Gm10699, Fam13b, Mars1, F8, Dusp23, Pdlim2, Rgs3, Lrsam1,
Tefm, Tcf7l2, Sec24a, Cep192, Msrb1, Blvrb, Ube2b, Ap3d1, Wdr76, Mis18a, Pycr2, Cbx2, Synpo, Trpc4ap, Tbc1d5, Rusc2, Ankrd40, Gm9955, Dazap1, S100a6, Vps37c, Spag9, Ralb, Smg6, Spin2c,
Txlna, Stk33, Snrnp40, Hibch, Yme1l1, Gm15737, Adcy7, Zkscan5, Prr11, Trappc11, A930033H14Rik, Dsel, Col3a1, Rnf169, Ppp2r2b, Mrpl2, Lrrc57, Ppp5c, Rps27, Ubxn6, Clock, Moap1, Txnl4b, Asb8, Plscr1l1,
Rell1, Clta, Btf3l4, Zfp91, Rtkn2, Mcee, Nop16, Dlg4, Ruvbl2, Cgn, Cnn3, Tfam, Oxa1l, Zfp629, Tmem223, Rnf44, Ttc38, Nploc4, Srsf6, Ogg1, Dffa, Bltp3a, Lpin3, Lhpp, Wdr31,
Rbm43, Arl10, Ogn, Als2, Ubtd1, Mrpl57, Lin7b, Sclt1, Casp8ap2, Mtnd5, Nup214, Faf2, Lrrk2, Mcfd2, Pycr1, Atp6v1h, Samd14, Llph, Adamtsl5, Ctnnb1, Cope, Nup50, Zfp459, Tmem43, Cstad,
Cpsf3, Mospd3, Mrpl38, Gmcl1, Rrm2b, Orai1, Dclre1a, Ulk2, Wdr59, Myo1h, Trip4, Ptpn2, Tmem217, Vps25, Hpf1, Echdc1, Arid4a, Slco3a1, Gm17324, Mitf, Tfg, Ccdc97, Zfp729a, Trdmt1, Dcdc2a,
Pcnx4, Acvr1c, Mphosph9, Ferry3, Zfp653, Foxk1, Lgals8, Lysmd4, Api5, Hdhd5, Gon7, Dnajc4, Cavin3, Ogfod1, Bltp1, Nradd, Aars2, Fcsk, Micu1, Rcc1l, Slc11a2, Sass6, Noc3l, Isy1, Sephs1,
Dixdc1, Mob3a, Fancg, Sema3b, Arid2, Epm2aip1, Ssr3, Gm20503, Gm49342, Pigl, Notch4, Ralgps1, Kif24, Dzip1l, Rps20, Trmt5, Pip5k1b, Dynll2, Arhgap12, Pex11b, Mrps28, Rras, Spred1, 8030441M13Rik, Dip2b,
Dennd2c, Chsy3, Ntng1, Myl12b, Atraid, Pgk1, Prpf18, Esm1, Ppih, Rps6ka4, H2-Eb1, Dlst, Cachd1, Ints12, Acsl1, Epm2a, Ska3, Dusp10, Chka, Tab3, Pbrm1, Zkscan1, Dele1, Sack1f, Lmln,
Bbs12, Cd55, Mapk8ip3, Arl6, Plk4, Chmp4b, Drc11, Khsrp, Mycn, Tagln2, Oasl1, Zdhhc14, Patl1, Anp32e, Slc2a6, Polg, Gm20696, Tpra1, Trpm7, Tmem106c, Gm5447, Pdcd6ip, Aspm, Btg1, Rcor2,
Anks1b, Spns1, Tfeb, Ndufa12, Nudt8, Ndufc1, Recql4, Phax, Nox4, Tsen54, Psmf1, Plekho1, Ttll4, Nmt1, Mrps7, Lrrc46, Idh1, Supt6, Cfap61, Mfap3, Cdr2, Camsap2, Tcp11l1, Cyb5rl, Bmper,
Ogt, Cox5a, Fads3, Usf1, Frmd8, Dlat, Cntn4, Gm42791, Cideb, Cast, Med24, Trim36, Ctdsp2, Ttc41, Chfr, Rapgef1, Hsf2, Aagab, Maf1, Zfp512b, Fbxl17, Tbc1d15, Mkrn3, Alg14, Prrc2a,
Nmrk1, Mbd4, Scamp5, Cnot11, Fancf, Syne2, Kcnh3, Frmd4a, Armc6, Fbxo17, Ccnyl1, Pitpnm2, Tmem196, Mapk9, 4930519G04Rik, Dio3, Rad51d, Gak, Dusp28, Tunar, Mc1r, Fbxl2, Spag6, Dennd6a, Uap1,
Trp53i13, Rpl5, Fbxw5, Psen2, Ptpro, Zfp763, Rmdn3, Elob, Mavs, Mapt, Romo1, Cxadr, Pck2, Tcea1, Enho, D930048N14Rik, Gad1, Spata33, Raet1e, Hyi, Ank, Mcm7, Dzip3, Asxl3, Fgfr1,
Them6, Apoo, Ift22, Fam76b, Agfg1, Gja1, St6galnac3, Tsg101, Slc1a3, Zfp958, Hivep3, Ndufa8, Rab40c, Atp5mc2, Mrpl13, Exosc5, Pgbd5, Slbp, Snrnp70, Mrln, Acss1, Plekha5, Eif2b1, Gyg1, Ube4b,
Hspa8, Relt, Faap100, Psme1, Or2f1b, Mms22l, Auh, Fbxl5, Slc41a2, Etv1, Ermap, Afap1, Hdac9, Antkmt, Ust, Mdm4, Hhat, Yipf1, Abcb10, Mmut, Adprs, Slc25a1, Slc6a9, Tkt, 2510039O18Rik,
Rhof, Psmd5, Ppp2cb, Pmaip1, Cntln, Lrp12, Tacc2, Morn2, Rnaseh2b, Dram2, Decr1, Znrf2, Riox1, Bckdhb, Primpol, Zfp764, Tmed8, Ube2d3, Man2a2, Recql5, Prkg1, Ubn1, Rbfa, Armc8, Mindy2,
Ankrd12, Lactb2, Vapa, Kcnmb4, Rabgap1, Pdcd4, Ate1, Rin2, Tecr, Jak3, Zfp266, Gtf2f2, Aco1, Gsdme, Nkap, Vps11, Chmp5, Ece1, Rpl8, Nsmce1, F8a, Osbpl1a, Ncbp1, Mcm4, Glrx,
Dcps, Klhdc2, Cd28, Pdgfra, Prpf39, Ppfia2, Cant1, 5730522E02Rik, Mink1, Ergic3, Lias, Tmem63a, E2f8, Commd5, Mecom, Vwa3b, Cox18, Sap30, 4930524J08Rik, Thap1, Wnt5a, Dock7, Rcor1, Rbpms, Rab9,
E4f1, Mtss2, Tubb2b, Zfp319, Tardbp, Srcap, Dctn4, Chchd2, Hspe1, G2e3, Slain1, Pnpo, Pabpc4, Mycbp2, Cmas, Hmgn2, Dusp4, Bri3bp, Grpel1, Edf1, Herpud1, Kremen1, Kpna2, Pacs2, Pon2,
Tubd1, Slc4a7, Skic2, Necap1, Cep55, Rnase4, Nkiras2, Pcgf2, Alad, Abca8b, Ivd, Mta1, Man2c1, Smad3, Ccno, Larp4, Usp22, Foxd2, Mapk7, Ehd4, Ilrun, Ankrd44, Srpx2, Grcc10, Olfml2a,
Vps33b, Vdac3, Lrrfip1, Zfx, Ptpn21, Kifc3, Frs2, Ripk1, Zbtb26, Sting1, Hgs, Ncoa6, Astn1, Zfp697, Vps4a, Proser3, Camta1, Lurap1, Ppp2r5d, Zfp819, Map4k4, Mpp3, Ndufv3, Sun2, Rgmb,
Pcbp2, Ctla4, Megf6, Wtip, Adh6a, Dgka, Top3a, Etf1, Zyg11b, Ubc, Tceal8, Zfp422, Gpbp1, P2ry10, Lama2, Casp7, Alkbh7, Nr3c2, Pradc1, Dhrs1, Zfp524, Zfp566, Itga5, Asxl2, Sh3bp5,
Tor1aip1, Mvk, Sc5d, Rsbn1, Polr3gl, Dnaja2, Miga2, Frem2, Cd47, Entrep2, Nup133, Pop1, Rbmx, Asrgl1, Atpaf1, Zfp638, Tmem50a, Rangrf, Ogfod3, Polg2, Psmb3, Phf12, Ostm1, Mydgf, Atg14,
1110004F10Rik, Ecpas, Cln5, G3bp2, Tmem267, Tcte2, Guk1, Psmd6, Sin3a, Cdkal1, A930003A15Rik, Wdr86, Pus7l, Pitx2, Stk40, Esrra, Esr1, Ywhaq, Katnbl1, Chmp2a, Tmem242, Plagl2, Alx1, Tmem191, Apobec2,
Agtrap, Rab4b, Catsperd, Wif1, Vps35, Psme3ip1, Eif4h, Irs1, Gas2l3, Ppp1r14b, Ifnar2, Arhgef10, Slc2a4, Lbh, Dbp, Scamp2, Ackr3, Nup210, Dot1l, Sra1, Ppp1r16b, H2-T22, Gmfb, Polr2d, Syt3,
Ptrh1, Klhl22, Hyal3, Gprasp3, Ccdc134, Ncan, Map3k6, Cdh23, Osbpl3, Pten, Phkb, Szrd1, Fam168a, Mkrn2, Pag1, Zfp661, Hoxd4, Map4k1, Arpc5l, Lrrn1, Tram2, Tmem144, Gm42957, Thumpd2, Bet1l,
Pard3, Pld1, Wbp1l, Fhit, Numb, Camk2n2, Aldh16a1, Cldn7, Rad51, Dnajc25, Dpp3, Unc5c, Ppfia3, Sec16b, Fnip1, Ap2a2, Mrpl42, Otub1, Prnp, Zfp267, Zfp563, Cyth3, Slc60a2b, Pigf, Nop14,
H2az1, Syngr1, Aff1, Usp21, Man1a2, Pwwp3b, Kctd18, Lrp11, Dynlt1, Sfxn2, Bub1, Tmem116, Gem, Rcn1, Kif9, Lclat1, Grm2, Mrm2, Pigg, Txn2, Flvcr2, Ca12, Tyw3, Map3k9, Drc3,
Mkx, Gcdh, Psma6, Gabrb1, Nucks1, Tcam1, Pomt1, Gpsm2, Ppp2r3a, Zfp521, Tbl1xr1, Ppat, Lrrc8c, Nelfcd, Erich1, Gng4, Specc1l, Adcy9, Tor1a, Pex16, Sobp, Rtn4rl1, Trip13, Hmgxb3, Polr2h,
Adipor2, Tmem121b, Rps2, Ptpn11, Cdk2ap2, Aak1, Ncaph, Carinh, 2310061I04Rik, Abcd3, Iws1, Las1l, Fuca2, Mrpl22, Gsto2, Ankrd16, Sumo2, Otulin, Cfdp1, Ppcs, Papln, Rhebl1, Ca7, Btn2a2, Eps15l1,
Phf6, Cnih4, Nkx2-5, Pds5b, Rnf11, Fem1a, Zfp329, H2bc14, Gse1, Bnip3, Rab5a, Fam151b, Mlec, Dpagt1, Pced1a, Coq8a, Spink10, Clk2, Kars1, Rft1, Sdk2, Drc8, Rnase10, Cacna1d, Zfp260,
Krtcap2, Idh2, Lrig3, Gpatch4, Irf9, Tgm2, Usp11, Sec61a2, Slc25a26, Rps17, Rubcn, Trmt10c, Nucb1, Pfn4, Ssna1, Cherp, Cog5, Selenof, Tet1, Gfap, Stmn1, Rbis, Bbs9, Ninj2, Nup88,
Zfp704, Insig2, Lyrm9, Fmnl2, Btbd19, Fgf9, Slc12a2, Gid8, Usp48, Tssk6, Terf1, Dmtf1, Gpr162, Cage1, Fbxl9, Wasf2, Cplane1, Timeless, Harbi1, Axdnd1, Mapkapk2, Tspyl1, Mtus1, Odc1, Zcchc7,
Fam234a, Zfp367, Usp47, Hnrnph3, Zbtb7c, 2410002F23Rik, Tk1, Zfp446, Hspa13, Maoa, Asb9, Coq5, Tgfb2, Galnt18, Paxip1, Agtr1b, Mthfd2l, Papolg, Sec61a1, Hdx, Ss18l2, Adi1, Cldn9, Ccdc43, Znhit2,
Amz2, Pibf1, Cfap44, Pcx, Gskip, Atg5, Inafm2, Zfp879, Wdr25, Ndufaf7, Col5a1, Klf13, Gpr4, Cdh2, Socs4, Iqce, D430041D05Rik, Arhgap35, Lrrc14, Vash1, Maff, Extl2, Zfp12, Med9, Rab30,
Rpe, Pard3b, Ddhd2, Gck, Ankrd24, Gata6, Cdc5l, Filip1l, Dusp19, Tvp23b, Eml3, 1810024B03Rik, Whrn, Hcn1, Zfp11, Rps3a1, Eif4g3, Rps5, Ndufab1, Rit1, Mei4, Trim27, Ghr, Utp3, Phtf1,
Tbc1d14, Clcf1, Fastkd3, Slc6a20a, Dmxl1, Fdxr, Eny2, Ap1s1, Ap5b1, Gng8, Smg9, Hs3st3b1, Tsnax, Zcrb1, Emb, Gas2, Ggh, Ift43, Polm, Lman1, Eprs1, Mrpl34, Dph3, Gypa, Leprot
